cerebellar ataxia, impaired intellectual development, and dysequilibrium syndrome
Saccharomyces cerevisiae S288C, Alliance of Genome Resources disease annotations

A syndrome characterized by congenital onset of nonprogressive cerebellar ataxia, disturbed equilibrium, and mental retardation, associated with cerebellar hypoplasia.

Identifier: DOID:0050997
Synonyms: autosomal recessive cerebellar ataxia with mental retardation; autosomal recessive cerebellar hypoplasia with cerebral gyral simplification; CAMRQ; CAMRQ syndrome; cerebellar ataxia and mental retardation with or without quadrupedal locomotion; cerebellar ataxia, mental retardation, and disequilibrium syndrome
Parent terms: is a autosomal recessive cerebellar ataxia; is a intellectual disability; is a syndrome
Child terms with annotated genes: cerebellar ataxia, impaired intellectual development, and dysequilibrium syndrome 4 (1)
Evidence codes: IEA electronic annotation; IMP mutant phenotype; ISS sequence or structural similarity

Associated genes (2):
- DRS2 (aminophospholipid-translocating P4-type ATPase DRS2): implicated via orthology, IEA based on Atp8a2 (Mmu)
- TUB2 (beta-tubulin): implicated, IMP PMID:28013290; ISS based on TUBB2B (Hsa) PMID:28013290
